Organism: Homo sapiens
Source: Rat Genome Database disease ontology annotations
Evidence codes: EXP inferred from experiment; IAGP association of genotype and phenotype

Genes annotated directly (1):
- CDK5RAP2 (CDK5 regulatory subunit associated protein 2): EXP from CTD; IAGP from ClinVar; IAGP from OMIM; 8 more

Disease: primary autosomal recessive microcephaly 3
A primary autosomal recessive microcephaly that has material basis in homozygous or compound heterozygous mutation in the CDK5RAP2 gene on chromosome 9q33.
Identifier: DOID:0070286
Synonyms: CDK5RAP2-RELATED CONDITION; MCPH3
Parent terms: is a autosomal recessive primary microcephaly
